Childhood Acute Monoblastic Leukemia
Homo sapiens, DisGeNET, all sources

UMLS: C0279645
Class: Neoplastic Process

Score below 0.1, mostly text-mined (19):
KMT2A FANCB MLLT10 RUNX1 RUNX1T1 CBL CD44 IL2 IL2RG JAK2 MCL1 NPM1 SRSF2 AURKA CDR3 AURKB GPHN TET2 ASXL1
